Organism: Mus musculus
Source: CellMarker 2.0
Tissue: Spleen
Condition: Melanoma

Marker genes (8):
- CD279: experiment (PMID 34912335)
- Cd8a (CD8 subunit alpha): experiment (PMID 34912335)
- Ctla4 (cytotoxic T-lymphocyte-associated protein 4): experiment (PMID 34912335)
- Entpd1 (ectonucleoside triphosphate diphosphohydrolase 1): experiment (PMID 34912335)
- GrzB: experiment (PMID 34912335)
- Ifng (interferon gamma): experiment (PMID 34912335)
- Lag3 (lymphocyte-activation gene 3): reported as CD223; experiment (PMID 34912335)
- Mki67 (antigen identified by monoclonal antibody Ki 67): reported as Ki67; experiment (PMID 34912335)

Cell type: Cytotoxic CD8+ T cell, Spleen, Melanoma
Cell Ontology: CL:0000794
Papers: Conditional Deletion of Pdcd1 Identifies the Cell-Intrinsic Action of PD-1 on Functional CD8 T Cell Subsets for Antitumor Efficacy. Frontiers in immunology 2021 (PMID 34912335)
